Organism: Canis lupus familiaris
Source: Gene Ontology annotations
Aspect: biological process
Evidence codes: IEA electronic annotation

Genes annotated directly (1):
- ANGEL2 (angel homolog 2): involved in, IEA

GO term: negative regulation of tRNA processing
Any process that stops, prevents, or reduces the frequency, rate or extent of tRNA processing.
Identifier: GO:2000236
Synonyms: negative regulation of tRNA maturation
Parent terms: is a negative regulation of gene expression; is a negative regulation of tRNA metabolic process; is a regulation of tRNA processing
Regulates: negatively regulates tRNA processing
